GO term: nucleoside transmembrane transporter activity
Species: Candidozyma auris
Database: Gene Ontology annotations
Description: Enables the transfer of a nucleoside, a nucleobase linked to either beta-D-ribofuranose (ribonucleoside) or 2-deoxy-beta-D-ribofuranose, (a deoxyribonucleotide) from one side of a membrane to the other.
Identifier: GO:0005337
Parent terms: is a nucleobase-containing compound transmembrane transporter activity; is a carbohydrate derivative transmembrane transporter activity
Child terms with annotated genes: nucleoside:sodium symporter activity (1)
Aspect: molecular function
Evidence codes: IEA electronic annotation

Genes annotated directly (2):
- CJI97_003600: enables, IEA
- B9J08_002954: enables, IEA

Further genes annotated to more specific terms (1):
- CJI97_003027
